# tRNA wobble base 5-methoxycarbonylmethyl-2-thiouridinylation

Organism: Sus scrofa
Source: Gene Ontology annotations
Aspect: biological process
Evidence codes: IBA biological aspect of ancestor

The process whereby a wobble base uridine residue in a tRNA is modified to 5-methoxycarbonylmethyl-2-thiouridine.

Genes annotated directly (2):
- ELP3 (elongator acetyltransferase complex subunit 3): involved in, IBA
- ELP1 (elongator acetyltransferase complex subunit 1): involved in, IBA

Identifier: GO:0002926
Synonyms: mcm5 modification; mcm5s2U34 biosynthesis; tRNA wobble base 5-methoxycarbonylmethyl-2-thiouridine biosynthesis
Parent terms: is a tRNA wobble uridine modification
